# SAPCD2

Organism: Homo sapiens
Source: miEAA, miRTarBase mature

microRNAs (20):
hsa-miR-10a-5p, hsa-miR-10b-5p, hsa-miR-1913, hsa-miR-221-3p, hsa-miR-222-3p, hsa-miR-29a-3p, hsa-miR-3144-5p, hsa-miR-3189-5p, hsa-miR-324-3p, hsa-miR-3649, hsa-miR-4758-3p, hsa-miR-486-5p, hsa-miR-492, hsa-miR-504-5p, hsa-miR-5193, hsa-miR-5699-5p, hsa-miR-660-3p, hsa-miR-6791-3p, hsa-miR-6829-3p, hsa-miR-6849-3p
